resistance to chemicals: increased (methyl methanesulfonate)
Saccharomyces cerevisiae S288C, Saccharomyces Genome Database phenotype annotations

Parent terms: is a resistance to chemicals: increased

Genes whose perturbation gives this phenotype (385):
- BMT5: null, homozygous diploid, competitive growth PMID:16738548
- AIM29 (Aim29p): null, homozygous diploid, competitive growth PMID:16738548
- HDA3: null, classical genetics PMID:33790287
- TOR1: null, classical genetics PMID:23167605
- BUD13: null, systematic mutation set PMID:21179023
- SPT21 (Spt21p): null, systematic mutation set PMID:21179023
- ALG12: null, classical genetics PMID:23167605
- MEF1: null, homozygous diploid, competitive growth PMID:16738548
- YLR111W: null, homozygous diploid, competitive growth PMID:16738548
- BCK2: null, homozygous diploid, competitive growth PMID:16738548; null, systematic mutation set PMID:21179023
- TLG2: null, systematic mutation set PMID:21179023
- SAS3: null, systematic mutation set PMID:21179023
- MRH4: null, homozygous diploid, competitive growth PMID:16738548
- MRPL24: null, homozygous diploid, competitive growth PMID:16738548
- FBP1: null, classical genetics PMID:16199065
- YIL067C (uncharacterized protein): null, homozygous diploid, competitive growth PMID:16738548
- YJL135W: null, homozygous diploid, competitive growth PMID:16738548
- FOB1: null, classical genetics PMID:23167605
- SPA2: null, systematic mutation set PMID:21179023
- PHM8: overexpression, classical genetics, increased MMS resistance relative to wt PMID:41999890
- RGI2: null, homozygous diploid, competitive growth PMID:16738548
- MSK1: null, homozygous diploid, competitive growth PMID:16738548
- KRE1: null, systematic mutation set PMID:21179023
- YPT6: null, homozygous diploid, competitive growth PMID:16738548
- UBR2: null, classical genetics PMID:23167605
- FAT1: null, systematic mutation set PMID:21179023
- AEP2: null, homozygous diploid, competitive growth PMID:16738548
- SAS2: null, homozygous diploid, competitive growth PMID:16738548
- COG8: null, systematic mutation set PMID:21179023
- ELM1: null, systematic mutation set PMID:21179023
- SKI3: null, homozygous diploid, competitive growth PMID:16738548
- RTR1: null, homozygous diploid, competitive growth PMID:16738548
- RPL37B: null, homozygous diploid, competitive growth PMID:16738548; null, classical genetics PMID:23167605
- SEC22: null, homozygous diploid, competitive growth PMID:16738548
- VPS61: null, homozygous diploid, competitive growth PMID:16738548
- SRP40: null, systematic mutation set PMID:21179023
- ADE8: null, homozygous diploid, competitive growth PMID:16738548
- ERG5: null, systematic mutation set PMID:21179023
- NCS6: null, homozygous diploid, competitive growth PMID:16738548
- NMD2: null, homozygous diploid, competitive growth PMID:16738548; null, classical genetics, plate assay; growth assessed after 4 days PMID:27001511
- DIP5: null, homozygous diploid, competitive growth PMID:16738548
- TRS85: null, systematic mutation set PMID:21179023
- UBP3: null, homozygous diploid, competitive growth PMID:16738548; null, systematic mutation set PMID:21179023
- SWI6: null, homozygous diploid, competitive growth PMID:16738548
- YKL053W: null, homozygous diploid, competitive growth PMID:16738548
- BUB3: null, systematic mutation set PMID:21179023
- RTT106: null, systematic mutation set PMID:21179023
- MTG1 (putative GTPase MTG1): null, homozygous diploid, competitive growth PMID:16738548
- CHO2: null, systematic mutation set PMID:21179023
- BNI4: null, systematic mutation set PMID:21179023
- RPS23A: null, homozygous diploid, competitive growth PMID:16738548
- YJR018W: null, homozygous diploid, competitive growth PMID:16738548
- SIN3: null, systematic mutation set PMID:21179023
- UBC4: null, systematic mutation set PMID:21179023
- RPS6B: null, homozygous diploid, competitive growth PMID:16738548
- SOK1 (Sok1p): null, homozygous diploid, competitive growth PMID:16738548; null, classical genetics PMID:23167605
- MRPS12: null, homozygous diploid, competitive growth PMID:16738548
- SML1: null, classical genetics PMID:9774971
- KSP1: overexpression, classical genetics PMID:28347693
- SWE1: null, systematic mutation set PMID:21179023
- GFD1: null, systematic mutation set PMID:21179023
- API2: null, homozygous diploid, competitive growth PMID:16738548
- BYE1: null, systematic mutation set PMID:21179023
- SEM1: null, homozygous diploid, competitive growth PMID:16738548
- MRP1: null, homozygous diploid, competitive growth PMID:16738548
- HDA1: null, classical genetics PMID:33790287
- TIF2: null, classical genetics PMID:23167605
- IRC25: null, homozygous diploid, competitive growth PMID:16738548; null, classical genetics, hyperresistant PMID:17707236
- BNR1: null, systematic mutation set PMID:21179023
- SWM2: null, homozygous diploid, competitive growth PMID:16738548
- FYV7: null, homozygous diploid, competitive growth PMID:16738548
- DER1: null, homozygous diploid, competitive growth PMID:16738548
- BEM4: null, homozygous diploid, competitive growth PMID:16738548
- MYG1: null, homozygous diploid, competitive growth PMID:16738548
- LEA1: null, systematic mutation set PMID:21179023
- RPS24B: null, homozygous diploid, competitive growth PMID:16738548
- TPM1: null, systematic mutation set PMID:21179023
- BRR1: null, homozygous diploid, competitive growth PMID:16738548
- SAP30: null, systematic mutation set PMID:21179023
- PTP3: null, systematic mutation set PMID:21179023
- GCN3: null, classical genetics PMID:17890903
- HER2: null, homozygous diploid, competitive growth PMID:16738548
- VPS63: null, homozygous diploid, competitive growth PMID:16738548
- IXR1: null, classical genetics PMID:20734765
- YAP6: overexpression, classical genetics PMID:11179441
- NAM7: null, homozygous diploid, competitive growth PMID:16738548; null, systematic mutation set PMID:21179023; null, classical genetics, plate assay; growth assessed after 4 days PMID:27001511
- YAP3: null, systematic mutation set PMID:21179023
- TPS2: null, systematic mutation set PMID:21179023
- MRP2: null, homozygous diploid, competitive growth PMID:16738548
- AIM44 (Aim44p): null, systematic mutation set PMID:21179023
- UPS1: null, homozygous diploid, competitive growth PMID:16738548
- SRB2: null, homozygous diploid, competitive growth PMID:16738548
- YGL072C: null, homozygous diploid, competitive growth PMID:16738548
- PET122: null, homozygous diploid, competitive growth PMID:16738548
- ELP2: null, homozygous diploid, competitive growth PMID:16738548
- HOS2 (histone deacetylase HOS2): null, systematic mutation set PMID:21179023
- MUD2: null, homozygous diploid, competitive growth PMID:16738548; null, systematic mutation set PMID:21179023
- TPS1: null, systematic mutation set PMID:21179023
- MGM101: null, homozygous diploid, competitive growth PMID:16738548
- SUR2: null, systematic mutation set PMID:21179023
- RPL34B: null, homozygous diploid, competitive growth PMID:16738548; gain of function, large-scale survey, mutant allele is a precise deletion of the intron PMID:22000012
- PPA2: null, homozygous diploid, competitive growth PMID:16738548
- AEP3: null, homozygous diploid, competitive growth PMID:16738548
- TIM13: null, systematic mutation set PMID:21179023
- MRPS28: null, homozygous diploid, competitive growth PMID:16738548
- SPS18 (Sps18p): null, homozygous diploid, competitive growth PMID:16738548
- MSC1: null, homozygous diploid, competitive growth PMID:16738548
- RPL6A: null, homozygous diploid, competitive growth PMID:16738548
- GLN3: null, homozygous diploid, competitive growth PMID:16738548
- IRC19: null, homozygous diploid, competitive growth PMID:16738548
- RPN10: null, homozygous diploid, competitive growth PMID:16738548
- CHP1: null, homozygous diploid, competitive growth PMID:16738548
- DYN3: null, systematic mutation set PMID:21179023
- REI1: null, homozygous diploid, competitive growth PMID:16738548
- IPK1: null, systematic mutation set PMID:21179023
- MDM35: null, homozygous diploid, competitive growth PMID:16738548; null, systematic mutation set PMID:21179023
- MAK3: null, systematic mutation set PMID:21179023
- CEM1: null, homozygous diploid, competitive growth PMID:16738548
- UAF30: null, homozygous diploid, competitive growth PMID:16738548
- DPH1: null, homozygous diploid, competitive growth PMID:16738548
- RPL9A: null, homozygous diploid, competitive growth PMID:16738548
- LHP1: null, systematic mutation set PMID:21179023
- RPS8A: null, homozygous diploid, competitive growth PMID:16738548; null, systematic mutation set PMID:21179023
- DSS1: null, homozygous diploid, competitive growth PMID:16738548
- MDM30: null, homozygous diploid, competitive growth PMID:16738548
- ATS1: null, homozygous diploid, competitive growth PMID:16738548
- CCW12: null, homozygous diploid, competitive growth PMID:16738548
- IMG2: null, homozygous diploid, competitive growth PMID:16738548
- GCN2: null, classical genetics PMID:17890903
- PIH1: null, homozygous diploid, competitive growth PMID:16738548; null, systematic mutation set PMID:21179023
- COX16: null, homozygous diploid, competitive growth PMID:16738548
- RLF2: null, systematic mutation set PMID:21179023
- MSM1: null, homozygous diploid, competitive growth PMID:16738548
- DEG1 (pseudouridine synthase DEG1): null, homozygous diploid, competitive growth PMID:16738548
- NOT3: null, homozygous diploid, competitive growth PMID:16738548
- JJJ1: null, homozygous diploid, competitive growth PMID:16738548; null, systematic mutation set PMID:21179023
- IST3: null, systematic mutation set PMID:21179023
- SPS1: null, classical genetics PMID:23167605
- SAP155: null, systematic mutation set PMID:21179023
- YOL050C: null, homozygous diploid, competitive growth PMID:16738548
- AFG3 (AAA family ATPase AFG3): null, homozygous diploid, competitive growth PMID:16738548
- GEP3: null, homozygous diploid, competitive growth PMID:16738548
- HAP5: null, systematic mutation set PMID:21179023
- HCR1: null, homozygous diploid, competitive growth PMID:16738548
- CCM1: null, homozygous diploid, competitive growth PMID:16738548
- MRPL22: null, homozygous diploid, competitive growth PMID:16738548
- YOR309C: null, homozygous diploid, competitive growth PMID:16738548
- CWC21: null, systematic mutation set PMID:21179023
- ANP1: null, homozygous diploid, competitive growth PMID:16738548
- PBA1: null, classical genetics, mild resistance PMID:17707236
- NIP100 (Nip100p): null, systematic mutation set PMID:21179023
- FPR1: null, systematic mutation set PMID:21179023
- YJL120W: null, homozygous diploid, competitive growth PMID:16738548
- PCT1: null, systematic mutation set PMID:21179023
- CLN1: null, systematic mutation set PMID:21179023
- RAD50: null, homozygous diploid, competitive growth PMID:16738548
- YJR084W: null, systematic mutation set PMID:21179023
- RSM19: null, homozygous diploid, competitive growth PMID:16738548
- NPT1: null, homozygous diploid, competitive growth PMID:16738548
- HOS4: null, homozygous diploid, competitive growth PMID:16738548
- YDR271C: null, homozygous diploid, competitive growth PMID:16738548
- ELP3: null, homozygous diploid, competitive growth PMID:16738548
- UMP1: null, classical genetics, hyperresistant PMID:17707236
- PHO84: null, systematic mutation set PMID:21179023
- AIM10 (putative proline--tRNA ligase AIM10): null, homozygous diploid, competitive growth PMID:16738548
- ENV11: null, systematic mutation set PMID:21179023
- PSG1: null, homozygous diploid, competitive growth PMID:16738548
- RNR1: reduction of function, classical genetics PMID:12581528
- SRO9: null, homozygous diploid, competitive growth PMID:16738548
- OPI1: null, systematic mutation set PMID:21179023
- MST1: null, homozygous diploid, competitive growth PMID:16738548
- LDO16: null, systematic mutation set PMID:21179023
- RAD9: null, homozygous diploid, competitive growth PMID:16738548
- SER2: null, systematic mutation set PMID:21179023
- HTA1: null, systematic mutation set PMID:21179023
- IRC3: null, systematic mutation set PMID:21179023
- RPS0A: null, homozygous diploid, competitive growth PMID:16738548
- RPS21B: null, homozygous diploid, competitive growth PMID:16738548
- RPL43B: null, classical genetics PMID:23167605
- RPL12A: null, homozygous diploid, competitive growth PMID:16738548
- RFX1: null, classical genetics PMID:17698581
- MTC4: null, classical genetics PMID:23167605
- REF2: null, homozygous diploid, competitive growth PMID:16738548
- AYR1: null, homozygous diploid, competitive growth PMID:16738548
- NUT1: null, systematic mutation set PMID:21179023
- SLM1: null, homozygous diploid, competitive growth PMID:16738548
- INP53: null, classical genetics PMID:23167605
- MRP21: null, homozygous diploid, competitive growth PMID:16738548
- HMI1: null, homozygous diploid, competitive growth PMID:16738548
- ESC1: null, homozygous diploid, competitive growth PMID:16738548
- RPS30A: null, homozygous diploid, competitive growth PMID:16738548
- MIG3: null, homozygous diploid, competitive growth PMID:16738548
- CDC37: reduction of function, classical genetics PMID:40902971
- SRL4: null, classical genetics PMID:18337697
- YTA7: null, systematic mutation set PMID:21179023
- RPS18B: null, homozygous diploid, competitive growth PMID:16738548
- SSO2: null, systematic mutation set PMID:21179023
- SNF11: null, systematic mutation set PMID:21179023
- IES2: null, homozygous diploid, competitive growth PMID:16738548; null, systematic mutation set PMID:21179023
- RPS30B (40S ribosomal protein eS30 RPS30B): null, homozygous diploid, competitive growth PMID:16738548
- POF1: null, classical genetics, increased MMS resistance relative to wt PMID:41999890
- YDR114C: null, homozygous diploid, competitive growth PMID:16738548
- RPL16B: null, homozygous diploid, competitive growth PMID:16738548
- RDH54: null, systematic mutation set PMID:21179023
- NUP188: null, systematic mutation set PMID:21179023
- MCM21: null, homozygous diploid, competitive growth PMID:16738548
- SAP185: null, systematic mutation set PMID:21179023
- CHS6: null, systematic mutation set PMID:21179023
- POT1: null, homozygous diploid, competitive growth PMID:16738548
- TEF4: null, systematic mutation set PMID:21179023
- YHP1: null, systematic mutation set PMID:21179023
- MEF2: null, homozygous diploid, competitive growth PMID:16738548
- LSM7: null, homozygous diploid, competitive growth PMID:16738548; null, systematic mutation set PMID:21179023
- MRPL20: null, homozygous diploid, competitive growth PMID:16738548
- MBP1: null, homozygous diploid, competitive growth PMID:16738548
- DOT1: null, homozygous diploid, competitive growth PMID:16738548; null, classical genetics PMID:18562671; null, systematic mutation set PMID:21179023
- HDA2: null, classical genetics PMID:33790287
- RFA1: reduction of function, classical genetics PMID:37140030
- YDR417C: null, homozygous diploid, competitive growth PMID:16738548
- PRS3: null, homozygous diploid, competitive growth PMID:16738548
- FYV12: null, homozygous diploid, competitive growth PMID:16738548
- CDC73: null, systematic mutation set PMID:21179023
- YIL060W: null, homozygous diploid, competitive growth PMID:16738548
- COX20: null, homozygous diploid, competitive growth PMID:16738548
- CAP2: null, systematic mutation set PMID:21179023
- DID4: null, homozygous diploid, competitive growth PMID:16738548
- VIK1: null, homozygous diploid, competitive growth PMID:16738548
- CLN3: null, systematic mutation set PMID:21179023
- MRX14: null, homozygous diploid, competitive growth PMID:16738548
- ELP6: null, homozygous diploid, competitive growth PMID:16738548
- PIF1: null, homozygous diploid, competitive growth PMID:16738548
- RSM18: null, homozygous diploid, competitive growth PMID:16738548
- KAP123: null, homozygous diploid, competitive growth PMID:16738548
- PMT2: null, homozygous diploid, competitive growth PMID:16738548
- MUB1: null, systematic mutation set PMID:21179023
- ADE1: null, homozygous diploid, competitive growth PMID:16738548
- SKY1: null, homozygous diploid, competitive growth PMID:16738548
- SYG1: null, homozygous diploid, competitive growth PMID:16738548
- PKR1: null, homozygous diploid, competitive growth PMID:16738548
- SSF1: null, systematic mutation set PMID:21179023
- MOG1: null, homozygous diploid, competitive growth PMID:16738548
- RTT109: null, systematic mutation set PMID:21179023
- RPS11B: null, homozygous diploid, competitive growth PMID:16738548
- MRPL7: null, homozygous diploid, competitive growth PMID:16738548
- ATP7: null, homozygous diploid, competitive growth PMID:16738548
- BUD21: null, homozygous diploid, competitive growth PMID:16738548
- YME1: null, homozygous diploid, competitive growth PMID:16738548
- TIS11: null, classical genetics PMID:23167605
- URE2: null, homozygous diploid, competitive growth PMID:16738548
- GTF1: null, homozygous diploid, competitive growth PMID:16738548
- DYN2: null, systematic mutation set PMID:21179023
- YNL170W: null, homozygous diploid, competitive growth PMID:16738548
- ATP4: null, homozygous diploid, competitive growth PMID:16738548
- VHS2: null, homozygous diploid, competitive growth PMID:16738548
- KTR2: null, systematic mutation set PMID:21179023
- SWI3: null, systematic mutation set PMID:21179023
- YDL068W: null, homozygous diploid, competitive growth PMID:16738548
- VIP1: null, systematic mutation set PMID:21179023
- BRE5: null, classical genetics PMID:17556048; null, systematic mutation set PMID:21179023
- MOH1: null, classical genetics PMID:28173693
- SMI1: null, systematic mutation set PMID:21179023
- ERG6 (sterol 24-C-methyltransferase): null, systematic mutation set PMID:21179023
- YNL184C (uncharacterized protein): null, homozygous diploid, competitive growth PMID:16738548
- IKI3: null, homozygous diploid, competitive growth PMID:16738548
- PRE9: null, homozygous diploid, competitive growth PMID:16738548; null, classical genetics, hyperresistant PMID:17707236; null, systematic mutation set PMID:21179023
- YKE4: null, homozygous diploid, competitive growth PMID:16738548
- RAX2: null, homozygous diploid, competitive growth PMID:16738548
- YEN1: null, classical genetics, very slightly increased resistance PMID:20178992
- CNB1: null, systematic mutation set PMID:21179023
- CCH1: null, systematic mutation set PMID:21179023
- RAD61: null, homozygous diploid, competitive growth PMID:16738548
- SQS1: null, systematic mutation set PMID:21179023
- ALD6: null, homozygous diploid, competitive growth PMID:16738548
- MAM33: null, homozygous diploid, competitive growth PMID:16738548
- DST1: null, systematic mutation set PMID:21179023
- HTD2: null, homozygous diploid, competitive growth PMID:16738548
- EAF7: null, systematic mutation set PMID:21179023
- CIN1: null, homozygous diploid, competitive growth PMID:16738548
- MRPL17: null, homozygous diploid, competitive growth PMID:16738548
- TMA23 (Tma23p): null, systematic mutation set PMID:21179023
- ELO3: null, systematic mutation set PMID:21179023
- YGR219W: null, homozygous diploid, competitive growth PMID:16738548
- ASH1: null, systematic mutation set PMID:21179023
- ISR1 (putative protein kinase ISR1): null, homozygous diploid, competitive growth PMID:16738548
- BEM1: null, systematic mutation set PMID:21179023
- PHO4: null, homozygous diploid, competitive growth PMID:16738548
- MRP51: null, homozygous diploid, competitive growth PMID:16738548
- ADO1: null, homozygous diploid, competitive growth PMID:16738548
- PET54: null, homozygous diploid, competitive growth PMID:16738548
- GEP4: null, homozygous diploid, competitive growth PMID:16738548
- MTC7: null, homozygous diploid, competitive growth PMID:16738548
- PIG2: null, homozygous diploid, competitive growth PMID:16738548
- TMA19: null, classical genetics PMID:23167605
- YMR193C-A: null, homozygous diploid, competitive growth PMID:16738548
- YGL214W: null, homozygous diploid, competitive growth PMID:16738548
- COX6: null, homozygous diploid, competitive growth PMID:16738548
- COX18: null, homozygous diploid, competitive growth PMID:16738548
- VRP1: null, systematic mutation set PMID:21179023
- BAS1: null, homozygous diploid, competitive growth PMID:16738548
- COQ5 (2-hexaprenyl-6-methoxy-1,4-benzoquinone methyltransferase): null, homozygous diploid, competitive growth PMID:16738548
- TRF5 (non-canonical poly(A) polymerase TRF5): null, classical genetics PMID:17983848
- SLM5: null, homozygous diploid, competitive growth PMID:16738548
- MAD1: null, systematic mutation set PMID:21179023
- SUR7: null, systematic mutation set PMID:21179023
- ABF2: null, homozygous diploid, competitive growth PMID:16738548
- MCK1: null, systematic mutation set PMID:21179023
- NCS2: null, homozygous diploid, competitive growth PMID:16738548
- ARF1: null, homozygous diploid, competitive growth PMID:16738548; null, systematic mutation set PMID:21179023
- MSS18: null, systematic mutation set PMID:21179023
- CBC2: null, homozygous diploid, competitive growth PMID:16738548
- BRE1 (E3 ubiquitin-protein ligase BRE1): null, homozygous diploid, competitive growth PMID:16738548
- ADD66: null, classical genetics, mild resistance PMID:17707236
- YPL062W: null, homozygous diploid, competitive growth PMID:16738548
- BUD3 (Bud3p): null, systematic mutation set PMID:21179023
- MTM1: null, homozygous diploid, competitive growth PMID:16738548
- TIF4631: null, classical genetics PMID:23167605
- COX5B: null, homozygous diploid, competitive growth PMID:16738548
- CBP4: null, homozygous diploid, competitive growth PMID:16738548
- UME1: null, systematic mutation set PMID:21179023
- PET130: null, homozygous diploid, competitive growth PMID:16738548
- MRPL32: null, homozygous diploid, competitive growth PMID:16738548
- TRM1: null, homozygous diploid, competitive growth PMID:16738548
- RTC6: null, homozygous diploid, competitive growth PMID:16738548
- RAD24: null, homozygous diploid, competitive growth PMID:16738548
- MNN11: null, homozygous diploid, competitive growth PMID:16738548
- POC4: null, homozygous diploid, competitive growth PMID:16738548; null, classical genetics, hyperresistant PMID:17707236
- RPS29A: null, homozygous diploid, competitive growth PMID:16738548
- UBA4: null, homozygous diploid, competitive growth PMID:16738548
- MNN10: null, systematic mutation set PMID:21179023
- PFK26: null, homozygous diploid, competitive growth PMID:16738548
- RPL34A: null, homozygous diploid, competitive growth PMID:16738548
- TIM18: null, systematic mutation set PMID:21179023
- USA1 (Usa1p): null, systematic mutation set PMID:21179023
- YDR230W: null, homozygous diploid, competitive growth PMID:16738548
- ERV46: null, systematic mutation set PMID:21179023
- RML2: null, homozygous diploid, competitive growth PMID:16738548
- RAD17: null, homozygous diploid, competitive growth PMID:16738548
- RPL6B: null, homozygous diploid, competitive growth PMID:16738548
- MRPL23: null, homozygous diploid, competitive growth PMID:16738548
- PHO86: null, systematic mutation set PMID:21179023
- PET309: null, homozygous diploid, competitive growth PMID:16738548
- CBR1: null, homozygous diploid, competitive growth PMID:16738548
- PHO23: null, systematic mutation set PMID:21179023
- MSW1: null, homozygous diploid, competitive growth PMID:16738548; null, classical genetics PMID:23167605
- MSI1 (Msi1p): null, systematic mutation set PMID:21179023
- CIN5: overexpression, classical genetics PMID:11179441
- SIN4: null, homozygous diploid, competitive growth PMID:16738548; null, systematic mutation set PMID:21179023
- ATP17: null, homozygous diploid, competitive growth PMID:16738548
- MGR2: null, homozygous diploid, competitive growth PMID:16738548
- NUP170 (Nup170p): null, homozygous diploid, competitive growth PMID:16738548
- SRO7: null, systematic mutation set PMID:21179023
- MRPL25 (mitochondrial 54S ribosomal protein mL59 MRPL25): null, homozygous diploid, competitive growth PMID:16738548
- TAT1: null, homozygous diploid, competitive growth PMID:16738548
- KIN3: null, homozygous diploid, competitive growth PMID:16738548
- STP4: null, systematic mutation set PMID:21179023
- SHE4: null, systematic mutation set PMID:21179023
- PEX32: null, homozygous diploid, competitive growth PMID:16738548
- YGR164W: null, homozygous diploid, competitive growth PMID:16738548
- BUL1 (ubiquitin-ubiquitin ligase BUL1): null, systematic mutation set PMID:21179023
- RIC1: null, homozygous diploid, competitive growth PMID:16738548; null, systematic mutation set PMID:21179023
- SND3: null, homozygous diploid, competitive growth PMID:16738548
- SNU66: null, systematic mutation set PMID:21179023
- ELO2: null, homozygous diploid, competitive growth PMID:16738548; null, systematic mutation set PMID:21179023
- FYV5: null, homozygous diploid, competitive growth PMID:16738548
- VAC8: null, systematic mutation set PMID:21179023
- NPY1: overexpression, classical genetics, increased MMS resistance relative to wt PMID:41999890
- TUB3: null, homozygous diploid, competitive growth PMID:16738548
- HCM1: null, homozygous diploid, competitive growth PMID:16738548
- GIS1: null, systematic mutation set PMID:21179023
- MSN5: null, homozygous diploid, competitive growth PMID:16738548; null, systematic mutation set PMID:21179023
- COG5: null, homozygous diploid, competitive growth PMID:16738548; null, systematic mutation set PMID:21179023
- BST1 (Bst1p): null, homozygous diploid, competitive growth PMID:16738548
- CIN8: null, homozygous diploid, competitive growth PMID:16738548
- AAG1: null, classical genetics PMID:23167605
- YNL226W: null, homozygous diploid, competitive growth PMID:16738548
- RPS4B: null, homozygous diploid, competitive growth PMID:16738548
- MRM1: null, homozygous diploid, competitive growth PMID:16738548
- HHF1: null, systematic mutation set PMID:21179023
- RRP8: null, systematic mutation set PMID:21179023
- RSM7: null, homozygous diploid, competitive growth PMID:16738548
- MRPL31: null, homozygous diploid, competitive growth PMID:16738548
- GAL11 (Gal11p): null, systematic mutation set PMID:21179023
- IES4: null, homozygous diploid, competitive growth PMID:16738548
- ATP12: null, homozygous diploid, competitive growth PMID:16738548
- AIR1: null, homozygous diploid, competitive growth PMID:16738548
